# endothelial tip cell

Organism: Danio rerio
Source: FishEnrichr library Phenotype GeneRIF Predicted zscore
Set type: genes predicted for the term from their co-expression with genes already linked to it

Genes (88):
- foxc1a (forkhead box C1a)
- yap1 (Yes1 associated transcriptional regulator)
- cdh5 (cadherin 5)
- mmp15b (matrix metallopeptidase 15b)
- kdr (kinase insert domain receptor (a type III receptor tyrosine kinase))
- myh10 (myosin, heavy chain 10, non-muscle)
- boc (BOC cell adhesion associated, oncogene regulated)
- creb3l2 (cAMP responsive element binding protein 3 like 2)
- amotl2a (angiomotin like 2a)
- tmem88a (transmembrane protein 88 a)
- itgb1a (integrin subunit beta 1a)
- etsrp (ETS1-related protein)
- flt1 (fms related receptor tyrosine kinase 1)
- gas6 (growth arrest specific 6)
- hes1 (hes family bHLH transcription factor 1)
- fbn3 (fibrillin 3)
- fosab (Fos proto-oncogene, AP-1 transcription factor subunit b)
- znf503 (zinc finger protein 503)
- stab2 (stabilin 2)
- ptch2 (patched 2)
- foxc1b (forkhead box C1b)
- mcamb (melanoma cell adhesion molecule b)
- jam3b (junctional adhesion molecule 3b)
- acvrl1 (activin A receptor like type 1)
- ccdc80 (coiled-coil domain containing 80)
- pdgfrb (platelet-derived growth factor receptor, beta polypeptide)
- flot2a (flotillin 2a)
- ackr3b (atypical chemokine receptor 3b)
- dlx2a (distal-less homeobox 2a)
- klf6a (KLF transcription factor 6a)
- pdgfra (platelet-derived growth factor receptor, alpha polypeptide)
- hapln1a (hyaluronan and proteoglycan link protein 1a)
- tek (TEK tyrosine kinase, endothelial)
- aqp8a.1 (aquaporin 8a, tandem duplicate 1)
- vgll4b (vestigial-like family member 4b)
- egfl7 (EGF like domain multiple 7)
- cnn2 (calponin 2)
- ednraa (endothelin receptor type Aa)
- sele (selectin E)
- adgra2 (adhesion G protein-coupled receptor A2)
- kdrl (kinase insert domain receptor like)
- ldb2a (LIM domain binding 2a)
- macf1a (microtubule actin crosslinking factor 1a)
- notch1b (notch receptor 1b)
- cdon (cell adhesion associated, oncogene regulated)
- tjp1a (tight junction protein 1a)
- fosl2 (FOS like 2, AP-1 transcription factor subunit)
- esama (endothelial cell adhesion molecule a)
- ephb4b (eph receptor B4b)
- flt4 (fms related receptor tyrosine kinase 4)
- meis1b (Meis homeobox 1 b)
- gli2b (GLI family zinc finger 2b)
- slit3 (slit homolog 3 (Drosophila))
- sox18 (SRY-box transcription factor 18)
- jdp2b (Jun dimerization protein 2b)
- crip2 (cysteine rich protein 2)
- lamb1a (laminin subunit beta 1a)
- frem1b (Fras1 related extracellular matrix 1b)
- plod1a (procollagen-lysine, 2-oxoglutarate 5-dioxygenase 1a)
- dlx1a (distal-less homeobox 1a)
- tll1 (tolloid-like 1)
- spry4 (sprouty homolog 4 (Drosophila))
- gna12a (G protein subunit alpha 12a)
- kdm6ba (lysine demethylase 6Ba)
- fgfr2 (fibroblast growth factor receptor 2)
- rhoua (ras homolog family member Ua)
- urp1 (urotensin-related peptide 1)
- hspa12b (heat shock protein family A (Hsp70) member 12B)
- nrarpa (NOTCH regulated ankyrin repeat protein a)
- notch3 (notch receptor 3)
- dll4 (delta like canonical Notch ligand 4)
- sfrp2 (secreted frizzled-related protein 2)
- epas1b (endothelial PAS domain protein 1b)
- tie1 (tyrosine kinase with immunoglobulin-like and EGF-like domains 1)
- sox7 (SRY-box transcription factor 7)
- sox9a (SRY-box transcription factor 9a)
- hey1 (hes related family bHLH transcription factor with YRPW motif 1)
- itga8 (integrin subunit alpha 8)
- tbx2b (T-box transcription factor 2b)
- heg1 (heart development protein with EGF like domains 1)
- dusp6 (dual specificity phosphatase 6)
- kank2 (KN motif and ankyrin repeat domains 2)
- cxcl12b (C-X-C motif chemokine ligand 12b)
- aqp1a.1 (aquaporin 1 (Colton blood group) a, tandem duplicate 1)
- lrp5 (low density lipoprotein receptor-related protein 5)
- myo1cb (myosin Ic, paralog b)
- igf2b (insulin like growth factor 2b)
- hey2 (hes related family bHLH transcription factor with YRPW motif 2)
